sclerosteosis
Danio rerio, Alliance of Genome Resources disease annotations

A hyperostosis characterized by excessive bone formation most prominent in the skull, mandible, clavicle, ribs and diaphyses of long bones; bone formation occurs throughout life.

Identifier: DOID:0060251
Synonyms: Cortical hyperostosis with syndactyly; SOST
Parent terms: is a syndactyly; is a hyperostosis
Child terms with annotated genes: sclerosteosis 1 (1); sclerosteosis 2 (1)
Evidence codes: IEA electronic annotation

Associated genes (1):
- sost (sclerostin): implicated via orthology, IEA based on SOST (Hsa)

Further genes annotated to more specific terms (1):
- lrp4 (low density lipoprotein receptor-related protein 4)
